# cysB iModulon

Organism: Salmonella enterica Typhimurium LT2
Source: iModulonDB, dataset core
Method: independent component analysis of an RNA expression compendium
Expression variance explained: 1.11%

Member genes:
- ydjN (STM1320): kinase-like protein [Intracellular trafficking, secretion, and vesicular transport]
- cysK (STM2430): subunit of cysteine synthase A and O-acetylserine sulfhydrolase A [Amino acid transport and metabolism]
- cysA (STM2441): sulfate permease A protein [Inorganic ion transport and metabolism]
- cysW (STM2442): thiosulfate permease W protein [Inorganic ion transport and metabolism]
- cysU (STM2443): thiosulfate transport protein [Inorganic ion transport and metabolism]
- cysP (STM2444): thiosulfate transport protein [Inorganic ion transport and metabolism]
- cysC (STM2933): adenosine 5'-phosphosulfate kinase [Nucleotide transport and metabolism]
- cysN (STM2934): ATP-sulfurylase, subunit 1 [Coenzyme transport and metabolism]
- cysD (STM2935): ATP-sulfurylase, subunit 1 [Coenzyme transport and metabolism]
- cysH (STM2946): 3'-phosphoadenosine 5'-phosphosulfate reductase [Amino acid transport and metabolism]
- cysI (STM2947): NADPH dependent sulfite reductase, alpha subunit [Coenzyme transport and metabolism]
- cysJ (STM2948): sulfite reductase, beta (flavoprotein) subunit [Amino acid transport and metabolism]
- sbp (STM4063): sulfate transport protein [Inorganic ion transport and metabolism]

Regulator: cysB
Category: Uncharacterized
Overlap with the known regulon: precision 67%, recall 92%
